catecholamine biosynthetic process
Homo sapiens, Harmonizome dataset GO Biological Process Annotations 2025

The chemical reactions and pathways resulting in the formation of any of a group of physiologically important biogenic amines that possess a catechol (3,4-dihydroxyphenyl) nucleus and are derivatives of 3,4-dihydroxyphenylethylamine. (Gene Ontology, GO_0042423)

Link: http://amigo.geneontology.org/amigo/term/GO:0042423
Set type: biological process
Association: gene-biological process associations from curated gene annotations
Measurement: association by literature curation

Genes (12):
INSM1 PAH PEMT DAO MOXD1 DDC GATA3 GCH1 SNCA TGFB2 TH DBH
